iron incorporation into metallo-sulfur cluster (GO:0018283)
Mus musculus, miEAA, GO Annotations indirect mature

microRNAs (6):
- mmu-miR-3470b
- mmu-miR-3113-5p
- mmu-miR-3085-3p
- mmu-miR-3064-5p
- mmu-miR-3087-3p
- mmu-miR-1896
